# palmitoyl-(protein) hydrolase activity

Organism: Candida tropicalis MYA-3404
Source: Gene Ontology annotations
Aspect: molecular function
Evidence codes: IEA electronic annotation

Catalysis of the reaction: palmitoyl-protein + H2O = palmitate + protein.

Genes annotated directly (1):
- CTRG_00395 (uncharacterized protein): enables, IEA

Identifier: GO:0008474
Synonyms: palmitoyl-protein hydrolase activity; palmitoyl-protein thioesterase activity; palmitoyl-protein thiolesterase activity
Parent terms: is a thiolester hydrolase activity; is a palmitoyl hydrolase activity; is a catalytic activity, acting on a protein
